Organism: Homo sapiens
Source: miEAA, NPInter mature

microRNAs (15):
hsa-miR-1178-3p hsa-miR-1228-3p hsa-miR-154-3p hsa-miR-30b-3p hsa-miR-3120-3p hsa-miR-3192-5p hsa-miR-34a-3p hsa-miR-34c-3p hsa-miR-449a hsa-miR-449b-3p hsa-miR-485-3p hsa-miR-487a-3p hsa-miR-545-3p hsa-miR-588 hsa-miR-942-5p

microRNA set: AGT
